GO term: egg activation
Species: Gallus gallus
Database: Gene Ontology annotations
Description: The process in which the egg becomes metabolically active, initiates protein and DNA synthesis and undergoes structural changes to its cortex and/or cytoplasm.
Identifier: GO:0007343
Parent terms: is a cell activation; part of single fertilization
Child terms with annotated genes: activation of meiosis involved in egg activation (2); prevention of polyspermy (4); positive regulation of cytosolic calcium ion concentration involved in egg activation (1)
Aspect: biological process
Evidence codes: IEA electronic annotation

Genes annotated directly (1):
- PLCZ1 (phospholipase C zeta 1): involved in, IEA

Further genes annotated to more specific terms (6):
LOC423176, MYH9, NPR2, PLCB1, ZP1, ZP2
